negative regulation of cGAS/STING signaling pathway (GO:0160049)
Mus musculus, miEAA, GO Annotations indirect mature

microRNAs (14):
- mmu-miR-1195
- mmu-miR-1199-5p
- mmu-miR-139-5p
- mmu-miR-3082-5p
- mmu-miR-3089-5p
- mmu-miR-3473c
- mmu-miR-363-5p
- mmu-miR-5135
- mmu-miR-665-3p
- mmu-miR-759
- mmu-miR-804
- mmu-miR-876-5p
- mmu-miR-883a-3p
- mmu-miR-883b-3p
